GO term: carnosine N-methyltransferase activity
Species: Aspergillus nidulans FGSC A4
Database: Gene Ontology annotations
Description: Catalysis of the reaction: S-adenosyl-L-methionine + carnosine = S-adenosyl-L-homocysteine + anserine + H+.
Identifier: GO:0030735
Parent terms: is a S-adenosylmethionine-dependent methyltransferase activity
Aspect: molecular function
Evidence codes: IBA biological aspect of ancestor

Genes annotated directly (2):
- ANIA_11151 (uncharacterized protein): enables, IBA
- ANIA_00865 (methyltransferase): enables, IBA
